Set: Ethylmalonic encephalopathy
Species: Homo sapiens
Database: Enrichr library DisGeNET
Set type: genes associated with a disease
Resource: https://www.disgenet.org

Genes (16):
- ALDH3A2 (aldehyde dehydrogenase 3 family member A2)
- BCL11A (BCL11 transcription factor A)
- BDNF (brain derived neurotrophic factor)
- DNM1 (dynamin 1)
- ETFA (electron transfer flavoprotein subunit alpha)
- ETHE1 (ETHE1 persulfide dioxygenase)
- GRM5 (glutamate metabotropic receptor 5)
- HBS1L (HBS1 like translational GTPase)
- HSD17B6 (hydroxysteroid 17-beta dehydrogenase 6)
- MUC1 (mucin 1, cell surface associated)
- MYB (MYB proto-oncogene, transcription factor)
- PSEN1 (presenilin 1)
- SOD2 (superoxide dismutase 2)
- TRPV1 (transient receptor potential cation channel subfamily V member 1)
- TXNRD1 (thioredoxin reductase 1)
- TYMP (thymidine phosphorylase)
